# neuronal intranuclear inclusion disease

Organism: Drosophila melanogaster
Source: Alliance of Genome Resources disease annotations
Evidence codes: IEA electronic annotation

A neurodegenerative disease that is characterized by a wide range of clinical manifestations, including pyramidal and extrapyramidal symptoms, cerebellar ataxia, cognitive decline and dementia, peripheral neuropathy, and autonomic dysfunction, and that has material basis in heterozygous repeat expansion (CGG) in the 5-prime untranslated region of the NOTCH2NLC gene on chromosome 1q21.

Associated genes (1):
- key (kenny): marker via orthology, IEA based on OPTN (Hsa)

Identifier: DOID:0081294
Synonyms: NIID
Parent terms: is a autosomal dominant disease; is a neurodegenerative disease
